# positive regulation of ERAD pathway

Organism: Bos taurus
Source: Gene Ontology annotations
Aspect: biological process
Evidence codes: IEA electronic annotation; ISS sequence or structural similarity

Any process that activates or increases the frequency, rate or extent of ERAD pathway.

Genes annotated directly (1):
- TMX1 (thioredoxin related transmembrane protein 1): involved in, ISS; IEA

Genes annotated directly: involved in, IEA (8):
UBQLN2 USP13 RNFT2 UBQLN1 BAG6 TMEM259 SIK2 RNFT1

Identifier: GO:1904294
Synonyms: positive regulation of endoplasmic reticulum-associated degradation; up regulation of endoplasmic reticulum-associated degradation; up regulation of ERAD pathway; up-regulation of endoplasmic reticulum-associated degradation; up-regulation of ERAD pathway; upregulation of endoplasmic reticulum-associated degradation
Parent terms: is a positive regulation of proteasomal protein catabolic process; is a regulation of ERAD pathway; is a positive regulation of response to endoplasmic reticulum stress
Regulates: positively regulates ERAD pathway
